Organism: Homo sapiens
Source: miEAA, miRWalk Diseases mature

microRNAs (1):
- hsa-miR-21-5p

microRNA set: Leukemia B-Cell
